# Su(z)12

Organism: Drosophila melanogaster
Source: TransmiR v3, ChIP-seq

Level 1: binding at a predicted promoter (63):
dme-bantam, dme-mir-10, dme-mir-1005, dme-mir-1009, dme-mir-1010, dme-mir-1013, dme-mir-10404, dme-mir-11, dme-mir-12, dme-mir-14, dme-mir-184, dme-mir-190, dme-mir-2281, dme-mir-2282, dme-mir-2489, dme-mir-2493, dme-mir-263a, dme-mir-275, dme-mir-276a, dme-mir-277, dme-mir-278, dme-mir-283, dme-mir-2b-1, dme-mir-304, dme-mir-305,
dme-mir-308, dme-mir-317, dme-mir-34, dme-mir-3644, dme-mir-4910, dme-mir-4913, dme-mir-4941, dme-mir-4943, dme-mir-4944, dme-mir-4946, dme-mir-4951, dme-mir-4955, dme-mir-4957, dme-mir-4958, dme-mir-4962, dme-mir-4967, dme-mir-4968, dme-mir-4970, dme-mir-4972, dme-mir-4978, dme-mir-4984, dme-mir-4985, dme-mir-8, dme-mir-9369, dme-mir-9371,
dme-mir-9373, dme-mir-9374, dme-mir-9377, dme-mir-9378, dme-mir-9379, dme-mir-9384, dme-mir-967, dme-mir-972, dme-mir-973, dme-mir-974, dme-mir-998, dme-mir-iab-4, dme-mir-iab-8
